# hlh-12 (Helix-loop-helix protein hlh-12)

Organism: Caenorhabditis elegans
Source: GTRD 18.06
Method: at least one ChIP-seq meta-cluster of the factor in the promoter, -1000 to +100 bp from the transcription start site

Bound genes (13):
F32E10.10, T23F1.8, C51F7.3, R12E2.18, T23F1.t1, egg-5, ZK994.7, pqn-71, ZK994.t2, C51F7.4, rocf-1, T23F1.t2, T23F1.9
